Set: double-strand break repair via nonhomologous end joining
Species: Danio rerio
Database: FishEnrichr library Phenotype GeneRIF Predicted zscore
Set type: genes predicted for the term from their co-expression with genes already linked to it

Genes (81):
mdka col4a6 cdkn1ca sp9 rax ybx1 her8a neurog1 nr2f1a otx2b znf503 jam3b gatm nkx6-1 vsx1 sae1 zeb1b pax6b dbx1b ajuba selenoh hoxd4a fezf2 six3b sox2
isl2a lamb1a akt2 evx2 lfng foxa2 sec31a notch3 enc3 nkx6-2 col4a5 ascl1a rpl36 ewsr1a irx4a arf1 gap43 pou3f2b nr2e1 dcaf7 dld rbmx nr2f2 smarca4a ascl1b
vsx2 epha4a kdm2aa en2a bhlhe22 dlc pitx3 nog1 cdh2 gpc4 tnnt3a naca dla otpb rab11a igf2bp1 col18a1a smo mylpfa meis3 fzd7a prdm12b tfap2a gbx2 olig4
fus pcdh18b vangl2 yap1 cxcl12b alcamb
